Organism: Gallus gallus
Source: Gene Ontology annotations
Aspect: molecular function
Further genes annotated only to more specific terms: 590
Evidence codes: IEA electronic annotation; ISS sequence or structural similarity

Genes annotated directly (1):
- ALPL (alkaline phosphatase, biomineralization associated): enables, IEA; ISS

Genes annotated directly: enables, IEA (6):
ENPP3, NUDT3, NUDT4, PHOSPHO1, PPA1, PRUNE1

GO term: pyrophosphatase activity
Catalysis of the hydrolysis of a pyrophosphate bond (diphosphate bond) between two phosphate groups.
Identifier: GO:0016462
Parent terms: is a hydrolase activity, acting on acid anhydrides, in phosphorus-containing anhydrides
Child terms with annotated genes: diacylglycerol diphosphate phosphatase activity (3); acylphosphatase activity (2); apyrase activity (5); exopolyphosphatase activity (1); inorganic diphosphate phosphatase activity (4); dinucleotide phosphatase activity (5); diphosphoinositol-polyphosphate diphosphatase activity (2); UDP-sugar diphosphatase activity (1); bis(5'-nucleosyl)-tetraphosphatase activity (3); coenzyme A diphosphatase activity (4); nucleoside diphosphate phosphatase activity (18); ribonucleoside triphosphate phosphatase activity (548); ADP-sugar pyrophosphatase activity (2); DNA 5'-adenosine monophosphate hydrolase activity (1); bis(5'-adenosyl)-pentaphosphatase activity (1); nucleoside triphosphate diphosphatase activity (7); ADP-ribose diphosphatase activity (5); bis(5'-adenosyl)-triphosphatase activity (3); CDP-glycerol diphosphatase activity (1); inorganic triphosphate phosphatase activity (1); isoprenoid diphosphate phosphatase activity (3); RNA NAD-cap (NMN-forming) hydrolase activity (1); DNA-3'-diphospho-5'-guanosine diphosphatase activity (1); mRNA 5'-triphosphate monophosphatase activity (1); 5'-(N(7)-methyl 5'-triphosphoguanosine)-[mRNA] diphosphatase activity (1); 5'-(N(7)-methylguanosine 5'-triphospho)-[mRNA] hydrolase activity (3)
